Organism: Mus musculus
Source: miEAA, miRWalk GO mature

microRNAs (7):
- mmu-miR-9-5p
- mmu-miR-758-3p
- mmu-miR-24-3p
- mmu-miR-324-3p
- mmu-miR-223-3p
- mmu-miR-34b-5p
- mmu-miR-340-5p

microRNA set: GO0007064 mitotic sister chromatid cohesion
